Phenotype: decreased B cell apoptosis
Species: Mus musculus
Database: Mouse Genome Informatics, Mammalian Phenotype annotations of single-gene genotypes
Description: reduction in the timing or the number of B cells undergoing programmed cell death
Identifier: MP:0008783
Synonyms: decreased B lymphocyte apoptosis; decreased B-cell apoptosis; decreased B-lymphocyte apoptosis; reduced B lymphocyte apoptosis; reduced B-cell apoptosis; reduced B-lymphocyte apoptosis
Parent terms: is a decreased apoptosis; is a abnormal B cell apoptosis

Genes whose perturbation gives this phenotype (13):
- Ptpn22 (protein tyrosine phosphatase, non-receptor type 22 (lymphoid)): Ptpn22<tm1.1Draw>/Ptpn22<tm1.1Draw> PMID:23619366; Ptpn22<tm1.1Draw>/Ptpn22<+> PMID:23619366
- Cxcr4 (C-X-C motif chemokine receptor 4): Cxcr4<tm1.1Bala>/Cxcr4<+> PMID:22438253
- Smad3 (SMAD family member 3): Smad3<tm1Cxd>/Smad3<tm1Cxd> PMID:18704116
- Bcl2l11 (BCL2 like 11): Bcl2l11<tm1.1Ast>/Bcl2l11<tm1.1Ast> PMID:15210829; Bcl2l11<tm1.1Ast>/Bcl2l11<tm1.1Ast> PMID:11709185
- Nr4a1 (nuclear receptor subfamily 4, group A, member 1): Nr4a1<tm1Jmi>/Nr4a1<tm1Jmi> PMID:32868928
- Rarres1 (retinoic acid receptor responder (tazarotene induced) 1): Rarres1<tm1.2Mhl>/Rarres1<tm1.2Mhl> PMID:35541897
- S1pr2 (sphingosine-1-phosphate receptor 2): S1pr2<tm1Rlp>/S1pr2<tm1Rlp> PMID:21642988
- Bmf (BCL2 modifying factor): Bmf<tm1.1Ast>/Bmf<tm1.1Ast> PMID:18299399
- Birc3 (baculoviral IAP repeat-containing 3): Birc3<tm1Jda>/Birc3<tm1Jda> PMID:21048983
- Dusp4 (dual specificity phosphatase 4): Dusp4<tm1Jmol>/Dusp4<tm1Jmol> PMID:18704116
- Fcgr2b (Fc receptor, IgG, low affinity IIb): Fcgr2b<tm1Kgcs>/Fcgr2b<+> PMID:23109709
- Fas (Fas cell surface death receptor): Fas<lpr>/Fas<lpr> PMID:16118350
- Tlr7 (toll-like receptor 7): Tlr7<em2Anu>/Y PMID:35477763
